Organism: Homo sapiens
Source: ChEA3 tissue library, adipose
Content: genes co-expressed with the factor in samples of this tissue

Co-expressed genes (300):
FIGNL2 KDM8 SMIM10L2B ABHD16A MISFA C6orf47 RP11-104G3.2 RP11-505K9.4 NUPR2 RP11-81A22.5 GJA9 RP11-231C14.6 RP11-763B22.3 CCDC183 SERGEF RP11-1221G12.2 E2F4 MBLAC1 RP11-407P15.1 RAB3A H3P4 RIOX1 C20orf204 SMURF2P1 CTD-2547E10.6
RP11-111F5.5 RPL23AP53 WASHC2FP FTCDNL1 NOL12 CATSPERZ SRP54-AS1 CSPG4P5 RP4-614O4.11 TDH VPS11 RPL13P6 RP11-96L14.7 LINC00674 RP11-74C1.2 AC005779.2 HSFY2 ST3GAL1P1 RP11-425L10.1 ANOS2P CH17-270A2.2 OR7E14P RPS10P14 KCNK4 RP11-343C2.9
GBGT1 RP11-23J9.7 GCSHP3 RP11-123K3.4 GPR79P LA16C-60H5.7 ENPP7P4 STRIP1 RP11-307N16.6 SYNJ2BP-COX16 UPK1A RAB40AL DDN PTCHD3P1 RP11-100G15.12 LY6D RP11-613H2.1 ZC3H10 RP11-343C2.7 ACSM5P1 ARSLP1 RP11-193F5.4 PFN1P3 AC092798.2 CCDC150P1
RP3-391O22.3 RP11-15B24.3 KRTAP5-2 RP11-15H20.8 DASS-23B5.1 RP11-697N18.3 HCG22 PPP1R2P1 SMIM10L2A TMEM238L RP11-433C9.3 RP11-404P21.9 GLUD1P6 UBE2L2 ZNRF2P2 CTD-2666L21.1 RP11-84A14.6 FAM25A ENPP7P1 ALX3 RP11-403I13.4 RP11-322E11.6 CYP4A27P AC144568.4 CYP4A26P
DPPA2P4 CPLX3 CEACAM20 ZNF705A SPNS1 RP11-403P17.5 SPTLC1P1 AC055876.1 DEFB109B KCNC2 HNRNPA1P7 UGT2B17 RP11-834C11.7 C3orf85 SVIL2P RP3-465N24.5 ZCCHC12 SPINK7 GLUD1P2 XX-FW81066F1.2 RP11-496I2.5 TMEM191B RP11-6B6.3 CHRM1 AF001550.9
AC092835.2 APOA4 RP1-37E16.12 CEP164P1 ALPI CTD-2285G11.1 OR52H2P MRPL35P3 SIGLEC22P RP11-403I13.9 PGBD4P3 RP11-672F9.1 RPL23AP11 PARP4P3 RP11-1223D19.1 RP11-23J9.6 RP11-401E9.3 SLC39A12 LGALS9DP GLYCAM1 CALML3 PFN1P4 RP11-586K12.13 AC004381.8 RP11-392E22.5
RP11-303G3.6 ANKRD18CP FAM3D GRM5 CLVS2 IFITM4P CCDC196 CTC-295J13.3 WASHC2EP RP11-248C1.3 SERPINA15P BMS1P7 KRT18P12 AP005242.1 INHCAP TSPEAR SI CA7 RP11-1223D19.2 RP11-474N8.9 RP11-157L3.6 FBXL22 FAM25BP SMIM2 RPS21P4
DUXAP8 OR6F1 AC007228.8 RFPL1 HMGN2P38 RPL23AP74 LCT RPL7P42 PDE4DIPP4 COX7BP2 RP11-508N22.9 ENPP7P3 KRT18P60 FAM238A MIPEPP3 TPTE2P5 OR8T1P EEF1DP2 OR2A4 CTXN2 RP11-885B4.2 UBE2Q2P6 RP11-506K19.1 RP11-454P7.3 RP11-686G8.1
AC073464.7 RP11-402G3.5 CTD-2207L17.1 PTMAP4 RP11-55J15.2 RP11-119J18.1 RP11-382B18.5 RP5-937E21.8 MRPL42P4 RP11-741G21.1 BEND3P3 FAM187B2P TRGV1 GPR162 AC025263.3 NUS1P2 AC016582.2 RPS10P28 RP13-210D15.9 AC000095.12 ZP3RP SERTM2 RPSAP41 FSTL5 AP002884.2
RP11-27I1.4 CCDC192 CTD-2313N18.7 BRINP3 RP11-402G3.3 BMS1P4 HMGN2P27 RP11-605P22.1 ANTXRLP1 RP11-77K12.5 DEFB131A DEFB109A CKS1BP7 GIMD1 CD99P1 BMS1P17 RP11-815J4.6 RNY4P13 RSU1P3 PTP4A1P6 AC130709.1 RP11-267J23.4 AC007389.1 OR2A1 RP11-727A23.1
PRSS51 DEFA6 NBPF5P FAM86FP RP11-119D9.4 RPL23AP34 CDX1 RP11-330M2.4 RP11-213G2.1 RP11-475I24.9 ANKRD62P1 KRT18P7 KCNJ4 CDH9 DEFB109D NDP RNASE7 RP11-553K23.2 AC007272.3 RP11-848G14.2 AF011889.5 OR3A3 RP11-145E5.5 AGAP13P RP11-262H14.11
RP11-204M4.2 RP11-50E11.2 MGAM2 ZBTB45P1 MBL3P ACSM4 OVCA2 RP13-210D15.4 SLX1B RP4-533D7.3 RP11-403F21.4 RP11-157F24.1 ZNF705EP TRIM31 HMGN2P35 KCNJ13 GRIFIN RP11-346J10.2 RP11-64D22.5 BP-2171C21.2 RP3-511B24.5 TMEM61 RPL23AP2 RPL23AP1 TRIM26BP

Transcription factor: ZBED1 (zinc finger BED-type containing 1)
